# NB(TU)1-10

Organism: Homo sapiens
Source: Harmonizome dataset COSMIC Cell Line Gene Mutation Profiles
Set type: cell line
Association: gene-cell line associations by mutation of gene in cell line
Measurement: gene mutation by data aggregation

cell line derived from -666 (Catalogue of Somatic Mutations In Cancer)

Genes (580):
ABCA13, ABCC12, ABHD10, ABHD12B, ABI3BP, ABLIM1, ABLIM3, ABTB3, ACAD10, ACBD5, ACOT12, ACTA2, ADAMTS20, ADAMTSL1, ADAMTSL2, ADARB1, ADCY8, ADGRG7, ADGRL4, ADGRV1, AEN, AGAP7P, AGPAT5, AHNAK2, AKAP9,
ALK, ALMS1, ALPG, ALS2, AMBN, AMBP, AMDHD2, AMER1, ANAPC4, ANKH, ANKK1, ANKRD40, AP4E1, APH1A, APIP, APOB, APOBEC3D, APOL3, ARAP1, ARGFX, ARHGAP9, ARID3A, ARPC1B, ASAP1, ATAD3B,
ATG9B, ATL2, ATM, ATP2B3, ATRX, ATXN3, ATXN7L1, BAAT, BAHCC1, BBOX1, BBS2, BCL10, BDP1, BGN, BICRA, BIN2, BIN3, BRD1, BRD2, BRD3, BTBD3, C5, CA10, CACNB3, CADPS,
CADPS2, CALB2, CAMTA2, CAND1, CAPN1, CAPN8, CARD14, CARMIL3, CASZ1, CATSPERB, CBFA2T3, CCDC14, CCDC88A, CD200R1, CD2AP, CD80, CDC42BPG, CDH11, CDH19, CDH5, CDK4, CEACAM3, CEACAM5, CELSR1, CELSR3,
CENPE, CEP152, CEP70, CEP72, CFAP97, CHCHD7, CKMT1B, CLMN, CLOCK, CMYA5, CNOT12, CNTNAP5, COL16A1, COL26A1, COL4A2, COL4A6, COL6A2, COL7A1, CPAP, CPEB4, CRACR2A, CRHR1, CRHR2, CSPG4, CSPP1,
CSRNP3, CTNNA2, CTNNB1, CTSW, CWF19L1, CYP2C18, CYP3A4, DAAM2, DAPK1, DCBLD2, DCHS1, DCLRE1C, DDX11, DDX42, DENND2C, DENND6B, DFFA, DGKG, DGKI, DHX33, DLEC1, DLX5, DMD, DNAH11, DNAH5,
DNAJC8, DNHD1, DOCK1, DPF3, DPYSL4, DQX1, DROSHA, DSE, DUSP26, EEPD1, EFR3B, EHMT1, EIF3A, ELFN2, ELMO1, ELP1, EMCN, EML4, EML6, ENDOU, ENTR1, EPHA6, ESAM, ESRP1, ESYT1,
EVPL, EXD3, EXOC5, FAM111B, FAM120B, FAM133A, FAM178B, FAM20B, FAM47B, FAM50B, FANCC, FASTKD2, FAT1, FAT4, FBN2, FBXO36, FBXW8, FCMR, FCRL6, FGF2, FGF22, FGF8, FLG, FLNA, FNDC5,
FNIP2, FOLR3, FOXO4, FRMD7, FRY, FRYL, FSCN2, FUT1, FYCO1, GAK, GALNS, GALNT10, GDF6, GGT5, GGT6, GJB6, GLDC, GMEB2, GNE, GOT2, GPAM, GPBAR1, GPC1, GPR157, GPR179,
GPSM1, GPX8, GRAMD1C, GREB1, GSTO1, GTPBP3, GZMA, HAPLN1, HASPIN, HAUS6, HECW2, HEPHL1, HOXD8, HPR, HSD17B6, HSP90AA1, HTR3D, HYDIN, ID1, IFNAR2, IGFN1, IGSF3, IGSF5, IL13RA1, INHBB,
IQGAP2, ITGAM, ITPR2, ITPR3, ITSN1, IVNS1ABP, JDP2, KATNB1, KBTBD3, KCNMB2, KDM7A, KIF5B, KIR3DL1, KLHL25, KRT33B, KRT80, KRTAP10-7, KYAT1, LANCL2, LCAT, LDHA, LGALS9, LIMS1, LIN28A, LINC00470,
LIX1, LMAN1L, LMF1, LMF2, LMTK1, LNPEP, LNX1, LPAR4, LPO, LRP5, LRRC14B, LRRC23, MAGED2, MAGI1, MAMDC4, MAN2C1, MAP10, MAP9, MAPK8IP2, MATN2, MCM8, MDC1, MDGA2, MEAK7, MEGF6,
MEIS3, MEMO1, MICALL2, MIIP, MKI67, MLLT10, MMUT, MOCS1, MOG, MOXD1, MPHOSPH10, MRC2, MRFAP1, MROH2A, MSH5, MT1H, MTA1, MTHFR, MUC12, MUC16, MUC17, MUC4, MYO9B, MYPN, NASP,
NAT10, NBPF14, NCAPG2, NDST1, NECAP2, NEO1, NISCH, NLRP14, NOS1, NOTCH1, NOTCH2, NOTCH3, NOTCH4, NPDC1, NR0B2, NR2C1, NSRP1, NSUN5, NUCB2, NUP155, NWD1, NXF1, OC90, OLFML1, OR10W1,
OR14K1, OR1D5, OR1L4, OR1N2, OR2T12, OR4B1, OR51I1, OR6C4, OSBPL10, OTUD6B, PALD1, PALLD, PAMR1, PAPPA2, PCBP3, PCDH12, PCDHA8, PCDHAC1, PCDHB2, PCDHB3, PCDHGB1, PCLO, PCSK9, PELI1, PEX10,
PHACTR1, PHC1, PIK3R4, PILRB, PKD1L1, PKD1L2, PKHD1, PLA2G4E, PLB1, PLCG2, PLEC, PLEKHA6, PLXNA3, PMPCB, PNISR, PNKD, POFUT3, POLR1A, POSTN, PPP2R5D, PRDM13, PRDM4, PRKAG3, PRKCQ, PRKDC,
PRORP, PRPF31, PRRC2B, PTGDS, PTPRJ, PUF60, RAB3D, RALGAPB, RALYL, RANBP2, RAP1GDS1, RASGRP3, RASGRP4, RBM23, RELN, REV3L, RFX6, RGS19, RHOC, RHPN2, RICTOR, RND3, RNF144B, RNF17, RNPEPL1,
RP1L1, RPA1, RPE65, RPIA, RPTOR, RREB1, RRP8, RTL1, RYR1, RYR3, SAAL1, SASH1, SATB1, SAXO1, SCAND1, SCAP, SCN3A, SCP2, SDAD1, SDK2, SECISBP2, SEMA4G, SEPTIN2, SERINC4, SERPINA2,
SETDB1, SGK1, SIAH2, SIGLEC15, SIK1, SIMC1, SIPA1L1, SIRT1, SKA2P1, SLC16A12, SLC1A6, SLC24A4, SLC2A11, SLC35A4, SLC45A3, SLC4A8, SLC67A1, SLC6A15, SLC6A19, SLC9A4, SLC9A9, SLC9B1, SLIT1, SLIT3, SLITRK2,
SLITRK5, SMCHD1, SNX21, SNX32, SP110, SPAG17, SPATA2, SPC24, SPHKAP, SPTBN4, SPTY2D1, SRBD1, SRFBP1, SRRM2, SS18L1, SSTR2, STAB2, STAC2, STARD9, STRIP1, STRIP2, SUSD5, SVEP1, SYNE1, SYNE2,
SZT2, TANC1, TAS2R3, THADA, THAP1, THBS1, TIAM1, TIPARP, TJP3, TLE3, TMEM135, TMEM183A, TMEM255B, TMEM52, TMEM87A, TOGARAM1, TP53, TP53I3, TRIM48, TRIM58, TRIOBP, TROAP, TRPC5, TRPM5, TRPV6,
TTC39A, TTLL10, TTLL11, TTLL5, TTN, TUT1, U2AF1L4, U2SURP, UBA6, UHMK1, UHRF2, ULK4, USP32, USP34, USP36, USP37, USP49, UVSSA, WASHC5, WDFY3, WDR59, WDR87, WDSUB1, WNT9A, WSCD1,
XKR5, ZBBX, ZBTB14, ZBTB2, ZBTB47, ZCCHC7, ZCCHC9, ZDHHC23, ZFC3H1, ZFHX2, ZNF106, ZNF142, ZNF19, ZNF257, ZNF273, ZNF280B, ZNF334, ZNF423, ZNF577, ZNF609, ZNF721, ZNF724, ZNF729, ZNF804B, ZNF808,
ZNF812P, ZNF83, ZNRF3, ZSCAN5DP, ZSWIM1
